regulation of histone modification
Homo sapiens, Harmonizome dataset GO Biological Process Annotations 2023

Any process that modulates the frequency, rate or extent of the covalent alteration of a histone. (Gene Ontology, GO_0031056)

Link: http://amigo.geneontology.org/amigo/term/GO_0031056
Set type: biological process
Association: gene-biological process associations from curated gene annotations
Measurement: association by literature curation

Genes (19):
HPF1, KAT2B, UBE2N, ZZZ3, NFYC, MYOCD, DR1, KAT2A, WDR5, SGF29, NFYB, MTHFR, FLCN, TADA2A, YEATS2, MBIP, KAT14, NFYA, TADA3
